Curated Gene Ontology annotations of one organism
Evidence codes: ISS sequence or structural similarity

extracellular region (cellular component, GO:0005576)
- P0DMX4 (Cytolysin SmT-1): located in, ISS

nematocyst (cellular component, GO:0042151)
- P0DMX4: located in, ISS

Organism: Stichodactyla mertensii
